# EIF4G3

Organism: Homo sapiens
Source: Harmonizome dataset Pathway Commons Protein-Protein Interactions
Set type: interacting protein
Association: protein-protein associations from low-throughput or high-throughput protein-protein interaction data
Measurement: association by data aggregation

eukaryotic translation initiation factor 4 gamma, 3.  (NCBI Entrez Gene Database, 8672)

Genes (764):
AARS1, ABAT, ABCD1, ABCE1, ABCF1, ACAA1, ACAD9, ACLY, ACO2, ACOT8, ACTB, ACTC1, ACTG1, ACTG2, ACTN1, ACTN2, ACTN3, ACTN4, ACTR2, ACTR3, ADGRB1, ADK, AFG3L2, AGPAT5, AHCY,
AHNAK, AIFM1, AIMP1, AKAP8, ALAD, ALDH18A1, ALDH1L2, ALDH2, ALDOA, ALDOC, ALKBH7, ANP32A, ANP32B, ANXA2, AP1B1, AP2B1, AP2M1, AP3B1, AP3D1, APEH, APEX1, ARF1, ARHGAP1, ARHGAP4, ARHGEF2,
ARHGEF7, ARPC4, ARPC5, ARSB, ASCC3, ASNS, ATAD1, ATAD3A, ATAD3C, ATG7, ATIC, ATL3, ATP1A1, ATP1A2, ATP1A3, ATP1A4, ATP2A1, ATP2A2, ATP2A3, ATP2B1, ATP2B2, ATP2B3, ATP2B4, ATP4A, ATP5F1B,
ATP6V1A, ATP6V1B2, ATP6V1H, ATP9A, ATXN10, ATXN2L, BABAM2, BAG6, BCLAF1, BRI3BP, BUB3, BZW1, BZW2, CAD, CAMK1, CAMK1G, CAMK2D, CAND1, CANX, CAP1, CAPN2, CAPRIN1, CAPZA1, CAPZB, CARD9,
CARS1, CAT, CCT2, CCT3, CCT5, CCT6A, CCT7, CCT8, CDC37, CDC73, CDK2, CDK5, CELF1, CFL1, CHD4, CHI3L1, CKAP4, CLGN, CLIC1, CLTC, CLTCL1, CNDP2, CNOT10, CNOT11, CNOT3,
COLGALT1, COPA, COPB1, COPB2, COPE, COPG1, COPG2, CORO7, CPSF6, CPT1A, CS, CSDE1, CSE1L, CSNK2A1, CSNK2A2, CSNK2B, CSTF3, CTPS1, CTPS2, CTSD, CTTN, CUL3, CUL4A, CUL4B, CYFIP1,
CYFIP2, CYRIA, CYRIB, DAGLB, DARS1, DBN1, DCPH1, DCTN2, DDB1, DDOST, DDX17, DDX18, DDX21, DDX27, DDX3X, DDX3Y, DDX5, DDX50, DDX54, DECR1, DEK, DHCR24, DHCR7, DHX15, DHX29,
DHX30, DHX36, DHX9, DKC1, DLST, DNAH2, DNAJA1, DNAJA2, DNAJB11, DNAJC9, DNM1, DNM1L, DNM2, DNM3, DOCK8, DPYSL2, DSP, DTD1, DYNC1H1, DYNC1I2, DYNC1LI2, ECPAS, EEF1A1, EEF1A2, EEF1D,
EEF1G, EEF2, EFTUD2, EIF3A, EIF3B, EIF3C, EIF3D, EIF3E, EIF3F, EIF3G, EIF3H, EIF3I, EIF3J, EIF3K, EIF3L, EIF3M, EIF4A1, EIF4A2, EIF4B, EIF4E, EIF4E2, EIF4EBP1, EIF4ENIF1, EIF4G1, EIF4G2,
ELAVL1, ELMO2, ENO1, EP400, EPB41L5, ERGIC3, ERLIN1, ERLIN2, ESR1, ESYT1, ESYT2, ETFA, EWSR1, EXOC5, EZR, FAF2, FAR1, FASN, FDFT1, FERMT2, FIS1, FKBP1A, FKBP8, FLNA, FLNB,
FMR1, FTSJ3, FUS, G3BP1, G3BP2, G6PD, GALK1, GANAB, GAPDH, GAR1, GARS1, GART, GCA, GEMIN5, GFPT1, GFPT2, GLYR1, GMPS, GNA12, GNA13, GNAI2, GNAI3, GNAL, GNAO1, GNAS,
GNAT3, GNB1, GNB2, GNB4, GNL2, GNL3, GOLGA2, GOT1, GPI, GRK2, GRK3, GSN, GTF3C4, GTPBP4, HACD3, HADHA, HADHB, HARS1, HAT1, HDAC1, HDAC2, HDHD5, HEATR3, HEBP2, HNRNPA0,
HNRNPA1, HNRNPA1L2, HNRNPA2B1, HNRNPA3, HNRNPAB, HNRNPC, HNRNPD, HNRNPDL, HNRNPF, HNRNPH1, HNRNPH3, HNRNPK, HNRNPM, HNRNPR, HNRNPU, HNRNPUL1, HSP90AA1, HSP90AA2P, HSP90AA4P, HSP90AB1, HSP90AB2P, HSP90AB4P, HSP90B1, HSPA1B, HSPA1L,
HSPA2, HSPA5, HSPA6, HSPA7, HSPA8, HSPA9, HSPB1, HSPD1, HSPE1, HSPH1, HUWE1, HYOU1, IARS1, IDH1, IDH2, IGF2BP1, IGF2BP3, IKBIP, IKBKB, IKBKG, ILF2, ILF3, ILKAP, IMMT, IMPDH2,
INPP4B, INTS1, IPO5, IPO7, IPO8, IPO9, IQGAP1, ITGB2, JUP, KARS1, KCTD12, KHSRP, KIF5A, KIF5B, KIF5C, KLC1, KPNB1, KRT10, KRT18, KRT19, KRT77, KRT8, KTN1, KYNU, LACTB,
LANCL1, LARP1, LARP4, LARP4B, LARS1, LCP1, LDHA, LGR4, LIG4, LMAN2, LPCAT1, LPCAT2, LRPPRC, LRRC8C, LUC7L3, LUZP2, LYAR, M6PR, MAPK1, MARK2, MARS1, MATR3, MCM2, MCM4, MCM5,
MCM6, MDH2, MED14, MIDEAS, MKI67, MKNK1, MOGS, MOV10, MRPS9, MSH2, MTA2, MTDH, MTHFD1, MYBBP1A, MYH10, MYH14, MYH9, MYL6, MYO1B, MYO1C, MYO1E, MYO1F, MYO6, NACA, NAT10,
NCAPG, NCBP1, NCBP2, NCKAP1L, NCSTN, NDUFS1, NEK9, NHERF1, NIBAN1, NIF3L1, NKX1-1, NME1, NME2, NOMO1, NONO, NOP2, NOP56, NOP58, NPEPPS, NPM1, NRDC, NSDHL, NSF, NUCLEOLIN, NUMA1,
NUP153, OGDH, OGDHL, OLA1, OPA1, OPLAH, OTUB1, OTULINL, OXSR1, P4HB, PABPC1, PABPC3, PABPC4, PAICS, PARN, PARP1, PCBP1, PCBP2, PCK2, PDCD6IP, PDHA1, PDHB, PDIA3, PDIA4, PDIA6,
PELP1, PFKL, PFKP, PFN1, PGAM5, PGK1, PGM2, PHGDH, PKLR, PKM, PLAA, PLCB3, PLIN3, PLOD1, PLS1, PLS3, PNCK, POLD1, POP1, PPA2, PPP1CA, PPP1CB, PPP1CC, PPP2CB, PPP2R2A,
PPP2R2D, PPT1, PRDX1, PRDX2, PRDX3, PRDX6, PRKACA, PRKACB, PRKAG1, PRKAR2A, PRKCD, PRKDC, PRMT1, PRMT5, PRP4K, PRPF8, PRR4, PRRC2A, PRRC2C, PRXL2A, PSIP1, PSMA5, PSMA7, PSMB2, PSMC1,
PSMC3, PSMC4, PSMC5, PSMC6, PSMD1, PSMD11, PSMD12, PSMD13, PSMD14, PSMD2, PSMD3, PSMD6, PSMD7, PTBP1, PTK2B, PUM1, PUS1, PYGB, QARS, RAB10, RAB1A, RAB7A, RACK1, RAN, RAP2C,
RARS1, RBBP4, RBBP7, RBM14, RBM28, RBM39, RBMX, RNH1, RNPEP, RPL10, RPL10A, RPL11, RPL13, RPL13A, RPL14, RPL15, RPL17, RPL18, RPL18A, RPL19, RPL22, RPL23A, RPL24, RPL27A, RPL3,
RPL31, RPL36, RPL36A, RPL36AL, RPL37A, RPL4, RPL5, RPL6, RPL7, RPL7A, RPL8, RPLP0, RPN1, RPN2, RPS10, RPS11, RPS12, RPS13, RPS14, RPS15A, RPS16, RPS19, RPS2, RPS20, RPS23,
RPS24, RPS25, RPS26, RPS3, RPS3A, RPS4X, RPS6, RPS6KA1, RPS6KA2, RPS6KA3, RPS7, RPS8, RPS9, RPSA, RRM1, RRP12, RSL1D1, RTCB, RUVBL1, RUVBL2, SARS1, SART3, SCAMP3, SCCPDH, SCFD2,
SCYL1, SCYL2, SDHA, SEC22B, SEC23A, SEC23B, SEC63, SERPINB8, SERPINH1, SF3A1, SF3B1, SFPQ, SFXN3, SH3BP1, SHMT2, SHOC2, SIN3A, SIRT7, SLC1A5, SLC25A12, SLC25A13, SLC25A24, SLC25A5, SLC3A2, SLC7A5,
SMARCB1, SNRPD1, SNRPD3, SPTAN1, SPTBN1, SQOR, SRPK1, SRPK2, SRPRA, SRRM1, SRRM2, SRSF1, SRSF2, SRSF3, SRSF4, SRSF6, SRSF7, SSBP1, STAT3, STAU1, STRAP, STXBP2, SUN2, SUPT16H, SURF4,
SYNCRIP, SYNE1, TAGLN2, TARDBP, TARS1, TBL2, TCOF1, TECR, TF, TFRC, THRAP3, TIMM44, TIMM50, TKT, TMED10, TMPO, TMX1, TNPO1, TNPO2, TOP1, TOP2A, TOP2B, TPI1, TPM1, TPP1,
TRAP1, TRIM25, TRIM28, TRIP12, TRIP13, TUBA1A, TUBA1B, TUBA1C, TUBA3C, TUBAL3, TUBB, TUBB1, TUBB2A, TUBB3, TUBB4A, TUBB4B, TUBB8, TUFM, TXN, U2AF2, UBA1, UBA7, UBAP2L, UBB, UBC,
UBE2L3, UBE3C, UBTF, UGDH, UNC45A, UPF1, UQCRC2, USP10, USP15, UTP3, VARS1, VAV2, VCL, VCP, VDAC2, VPS35, VPS45, WASHC5, WDR1, WDR36, WDR77, XPO1, XPO4, XPO5, XPO7,
XPOT, XRCC4, XRCC5, XRCC6, YBX1, YBX3, YTHDF2, YWHAB, YWHAE, YWHAZ, ZCCHC3, ZMPSTE24, ZNFX1, ZWILCH

Link: http://www.ncbi.nlm.nih.gov/gene/8672
